Organism: Caenorhabditis elegans
Source: Gene Ontology annotations
Aspect: cellular component
Evidence codes: IBA biological aspect of ancestor; IEA electronic annotation

Genes annotated directly (3):
- tin-13 (Mitochondrial import inner membrane translocase subunit tim-13): part of, IBA; IEA
- tin-9.1 (Mitochondrial import inner membrane translocase subunit Tim9): part of, IBA
- tin-9.2 (Mitochondrial import inner membrane translocase subunit Tim10B): part of, IBA

GO term: mitochondrial intermembrane space chaperone complex
mitochondrial protein-containing complex localised in the mitochondrial inner membrane space that chaperones proteins to the TIM22 complex for insertion into the mitochondrial inner membrane.
Identifier: GO:0042719
Synonyms: small TIM complex
Parent terms: is a mitochondrial protein-containing complex; part of mitochondrial intermembrane space
